Organism: Mus musculus
Source: MSigDB 2026.2.Mm, Mammalian Phenotype Ontology

Members (8):
- Map3k1 (mitogen-activated protein kinase kinase kinase 1)
- Ctnnb1 (catenin beta 1)
- Frem1 (Fras1 related extracellular matrix protein 1)
- Gpr37l1 (G protein-coupled receptor 37-like 1)
- Aadat (aminoadipate aminotransferase)
- Inhbb (inhibin beta-B)
- Limk2 (LIM domain kinase 2)
- Gab1 (growth factor receptor bound protein 2-associated protein 1)

Gene list: MP_EARLY_EYELID_OPENING
early average time for the first postnatal eye opening
Exact source: MP:0003153
